arylformamidase activity
Drosophila melanogaster, Gene Ontology annotations

Catalysis of the reaction: N-formyl-L-kynurenine + H2O = formate + L-kynurenine.

Identifier: GO:0004061
Parent terms: is a hydrolase activity, acting on carbon-nitrogen (but not peptide) bonds, in linear amides
Aspect: molecular function
Evidence codes: IBA biological aspect of ancestor; IDA direct assay; IEA electronic annotation

Genes annotated directly (1):
- KFase (Kynurenine formamidase): enables, IDA PMID:22690733; IDA PMID:4133038; IEA; IBA
